# endoribonuclease activity, cleaving siRNA-paired mRNA

Organism: Macaca mulatta
Source: Gene Ontology annotations
Aspect: molecular function
Evidence codes: IEA electronic annotation

Catalysis of the endonucleolytic cleavage of the mRNA in a double-stranded RNA molecule formed by the base pairing of an mRNA with an siRNA, yielding 5'-phosphomonoesters.

Genes annotated directly (1):
- AGO2 (argonaute RISC catalytic component 2): enables, IEA

Identifier: GO:0070551
Parent terms: is a RNA endonuclease activity producing 5'-phosphomonoesters, hydrolytic mechanism
